Organism: Homo sapiens
Source: ChEA3 tissue library, endocrine glands
Content: genes co-expressed with the factor in samples of this tissue

Co-expressed genes (300):
KRABD4, RP11-244E17.1, RP11-314N13.10, KNG1, RP11-339A7.1, GYG2P1, BMP3, HNRNPA1P6, RPL8P2, PIWIL3, ANKRD45, RP11-96L14.7, CYP2B7P, MMS22L, RP11-705C15.2, RP11-313J2.1, RP11-3K16.1, DCAF4L1, ASPA, CFL1P2, COX18, CCT6P2, ZIK1P1, VAMP5, NT5M,
NPHP1, GRK7, RASSF1, GRAMD4P3, SYN3, SERPINI2, ZNF710, FRG2C, APOBEC3A, CLXN, AL356289.1, RP11-23J18.1, FAM9B, TCP11L1, RP11-453N18.1, HIGD1AP1, AC073464.4, FBXW4P1, UGT3A1, VENTXP4, GXYLT1P2, RP11-815J4.5, XTBD1P1, ENTR1P2, RP11-232D9.2,
ZNF257, GIMAP7, RBP5, CTD-3105H18.18, RPS2P45, CCL23, ORM2, NELL1, SNURF, HNRNPA1P17, ACVR2A, TDRD1, CSNK1A1L, HOXB8, MTCO3P13, ACTG1P11, ACTG1P2, ZDHHC8BP, AC005019.2, LAX1, ENKUR, EEF1GP8, BNIP3P37, XKR5, EXOC3L2,
TRPV3, SLC12A3, CFHR1, TM2D1, CATSPER2P1, TLCD4-RWDD3, RPL23AP43, C5, ZCCHC17, RP4-635E18.9, NOSIP, RP11-371A22.1, CTD-2086L14.1, ADGRD2, ZNF681, RP11-551L14.4, ERN2, AP002381.2, CH17-60O17.11, IGHVII-44-2D, RP5-859M6.1, CNOT7P1, METTL26, MKRN3, CLEC18A,
ZSCAN10, ANPEP, CAPN13, NIPA2, DZIP1, ARL2, MOCS3, BRD7P2, TMEM88, KIF6, USP4, ENTR1, TMEM185A, XRCC1, XTBD1, SERTAD3, METTL23, RAB3A, PLA2G2C, FAM180B, RP11-80H18.3, FFAR4, LIAS, C8orf44, SSTR2,
EFCAB5, GSTA9P, PDRG1, RWDD3, AC009245.3, TOX3, CDKL3, MRPL49, AC006026.1, SMU1, STX18, PHF5AP1, MCUB, EEF1A1P4, RPIA, GSTCD, TUBBP2, IFT43, SLC25A38, GRM7, GSTA2, CUL1, FNBP1P1, E2F3P2, SDHD,
LRRC37A6P, TIMM10, RNF148, AL353662.1, SLC25A5P1, RP11-1012A1.4, HMGB3P9, RP11-33B1.1, ZNF526, METTL6, AC019050.1, INSL6, ZNF593, NDUFA12, NTN5, TUBG2, MTND1P9, RNF223, MSANTD4, GALNT13, PRMT2IP, RPL34P21, RP11-619A10.1, CEP170P1, RAB5CP1,
MYL10, CCS, PRDX3P4, RP11-411G7.2, CXXC4, CTD-2381F24.1, RPL23A, HSFY1, THAP12P7, ANKS4B, AKR7L, SUCLA2, LA16C-431H6.6, GAPDHP71, RP11-956A19.1, RTP3, DPRXP5, AC004980.9, PPP5D1P, PABPC1P1, RPL35P5, RP11-227D13.2, TBC1D3P4, DDX10P2, TRIM53AP,
DBX1, AC013474.4, EXOC5P1, NUGGC, CTD-2561J22.3, ZSCAN5C, RP11-700P18.2, RP11-349G13.1, RPS3P7, ZFP42, RP11-307A17.2, ZNF567, SKIDA1, ALG3P1, ARRDC1, RP11-934B9.3, C2CD2L, ZNF107, FAM120A2P, GPATCH1, ZNF563, ZNF713, RP11-212P7.1, RP11-215A21.2, AC060834.2,
LHFPL7, ZNF587B, AC010468.1, ODAD1, FAAP24, PCCB, RP11-64K7.1, GINS4, RP11-347C12.1, UBE2L5, MAPDA, C1QTNF4, FDPSP2, RP11-119F19.4, RP11-709A23.2, RP11-47G11.2, SCT, PSMD10, RP11-472B18.1, MAP1LC3B2, RARS2, RNF181, CCDC169, FAM74A4, GSTA3,
PPP1R14D, RP11-568G11.4, ESR2, PCDHB19P, DDTL, LDHC, RP11-231C18.3, AC010287.1, TMEM169, ODCP, NAA25, FSD1, PTP4A2P2, MPV17L2, PNPLA3, PIGL, EPN2, RCVRN, TNFRSF13C, TTPA, LINC02210, KB-1592A4.16, BNIP3P28, TXNL4A, EVA1A,
KLK2, RP1-315G1.1, RPS10P3, GS1-165B14.2, ERAL1, HSP90AB7P, RP11-395P16.1, SLC52A1, SERPINB10, DSG3, LMX1B, AC005822.1, POM121L6P, TRPM3, PDIA5, ITIH1, SPATA6L, FAM13C, MRPL51, RAD51L3-RFFL, SPRYD4, DCX, SIAH2, FKRP, AC007325.1

Transcription factor: ZNF552 (zinc finger protein 552)
